negative regulation of quinolinate biosynthetic process
Bos taurus, Gene Ontology annotations

Any process that stops, prevents or reduces the frequency, rate or extent of quinolinate biosynthetic process.

Identifier: GO:1904985
Synonyms: down regulation of quinolinate anabolism; down regulation of quinolinate biosynthesis; down regulation of quinolinate biosynthetic process; down regulation of quinolinate formation; down regulation of quinolinate synthesis; down-regulation of quinolinate anabolism
Parent terms: is a negative regulation of biosynthetic process; is a negative regulation of small molecule metabolic process; is a regulation of quinolinate biosynthetic process
Regulates: negatively regulates quinolinate biosynthetic process
Aspect: biological process
Evidence codes: IEA electronic annotation; ISS sequence or structural similarity

Genes annotated directly (1):
- ACMSD (aminocarboxymuconate semialdehyde decarboxylase): involved in, ISS; IEA
